adult-onset autosomal dominant demyelinating leukodystrophy
Homo sapiens, GenCC gene-disease validity submissions

Identifier: MONDO:0008215

Genes (1):
- LMNB1 (lamin B1): limited (autosomal dominant, Ambry Genetics); strong (autosomal dominant, Labcorp Genetics (formerly Invitae)) PMID:16951681 PMID:21225301; supportive (autosomal dominant, Orphanet) PMID:23649844 PMID:24501781
